Cell type: Naive B cell, Salivary gland
Species: Homo sapiens
Database: CellMarker 2.0
Cell Ontology: CL:0000788
Papers: Regulatory roles of IL-10-producing human follicular T cells. The Journal of experimental medicine 2019 (PMID 31209070)
Tissue: Salivary gland
Condition: normal

Marker genes (2):
- IGD: experiment (PMID 31209070)
- CD19 (CD19 molecule): experiment (PMID 31209070)
